# Squamous cell carcinoma of the oral cavity

Organism: Homo sapiens
Source: Orphanet rare diseases and associated genes

A rare head and neck tumor characterized by a firm infiltrative neoplasm with squamous differentiation, arising from the mucosal epithelium, and most commonly located in the tongue, floor of the mouth, or gingiva, but also the buccal mucosa or any other area of the oral cavity, depending on prevailing risk factors (such as smoking, alcohol consumption, and tobacco chewing). Patients present with a variably white, erythematous, mixed, nodular, or ulcerated lesion, which may cause discomfort, pain, or reduced mobility of the tongue. The tumor is aggressive with a propensity for local invasion and early lymph node metastasis.

Associated genes (3):
- ING1 (inhibitor of growth family member 1): disease-causing somatic mutation(s), PMID:10866301
- PTEN (phosphatase and tensin homolog): disease-causing somatic mutation(s), PMID:11801303
- TNFRSF10B (TNF receptor superfamily member 10b): major susceptibility factor, PMID:9721831

Identifier: ORPHA:502363
Parent terms: is a Squamous cell carcinoma of oral cavity and lip; is a Pediatric head and neck cancer
